Organism: Mus musculus
Source: Alliance of Genome Resources disease annotations
Evidence codes: IEA electronic annotation

Associated genes (39):
- Fos (Fos proto-oncogene, AP-1 transcription factor subunit): implicated via orthology, IEA based on Fos (Rno)
- Ptger1 (prostaglandin E receptor 1 (subtype EP1)): implicated via orthology, IEA based on Ptger1 (Rno)
- Muc5ac: marker via orthology, IEA based on Muc5ac (Rno)
- Fas (Fas cell surface death receptor): marker via orthology, IEA based on Fas (Rno)
- Ada (adenosine deaminase): marker via orthology, IEA based on ADA (Hsa)
- Cftr (CF transmembrane conductance regulator): implicated via orthology, IEA based on Cftr (Rno)
- Col18a1 (collagen, type XVIII, alpha 1): marker via orthology, IEA based on Col18a1 (Rno)
- Timp1 (tissue inhibitor of metalloproteinase 1): marker via orthology, IEA based on Timp1 (Rno)
- Oxtr (oxytocin receptor): implicated via orthology, IEA based on Oxtr (Rno)
- Cblif (cobalamin binding intrinsic factor): marker via orthology, IEA based on CBLIF (Hsa)
- Muc6: implicated via orthology, IEA based on Muc6 (Rno)
- Tek (TEK receptor tyrosine kinase): marker via orthology, IEA based on Tek (Rno)
- Oxt (oxytocin): implicated via orthology, IEA based on Oxt (Rno)
- Fasl (Fas ligand): marker via orthology, IEA based on Faslg (Rno)
- Angpt1 (angiopoietin 1): marker via orthology, IEA based on Angpt1 (Rno)
- Trpv1 (transient receptor potential cation channel, subfamily V, member 1): implicated via orthology, IEA based on Trpv1 (Rno)
- Fgf2 (fibroblast growth factor 2): implicated via orthology, IEA based on FGF2 (Hsa)
- Hrh3 (histamine receptor H3): implicated via orthology, IEA based on Hrh3 (Rno)
- Mmp9 (matrix metallopeptidase 9): marker via orthology, IEA based on Mmp9 (Rno)
- Mmp3 (matrix metallopeptidase 3): marker via orthology, IEA based on Mmp3 (Rno)
- Sst (somatostatin): marker via orthology, IEA based on Sst (Rno)
- Cat (catalase): marker via orthology, IEA based on Cat (Rno)
- Bad (BCL2-associated agonist of cell death): implicated via orthology, IEA based on Bad (Rno)
- Il25 (interleukin 25): marker via orthology, IEA based on Il25 (Rno)
- Agt (angiotensinogen): implicated via orthology, IEA based on Agt (Rno)
- Bcl2 (B cell leukemia/lymphoma 2): implicated via orthology, IEA based on Bcl2 (Rno)
- Tff1 (trefoil factor 1): marker via orthology, IEA based on Tff1 (Rno)
- Bcl2l1 (BCL2-like 1): implicated via orthology, IEA based on Bcl2l1 (Rno)
- Idua (iduronidase, alpha-L): marker via orthology, IEA based on Idua (Rno)
- Mapk1 (mitogen-activated protein kinase 1): implicated via orthology, IEA based on Mapk1 (Rno)
- Foxo4 (forkhead box O4): marker via orthology, IEA based on Foxo4 (Rno)
- Casp3 (caspase 3): marker via orthology, IEA based on Casp3 (Rno)
- F13a1 (coagulation factor XIII, A1 subunit): marker via orthology, IEA based on F13a1 (Rno)
- Mmp13 (matrix metallopeptidase 13): marker via orthology, IEA based on Mmp13 (Rno)
- Ptgs2 (prostaglandin-endoperoxide synthase 2): implicated via orthology, IEA based on Ptgs2 (Rno)
- Nos3 (nitric oxide synthase 3, endothelial cell): marker via orthology, IEA based on Nos3 (Rno)
- Angpt2 (angiopoietin 2): marker via orthology, IEA based on Angpt2 (Rno)
- Mapk3 (mitogen-activated protein kinase 3): implicated via orthology, IEA based on Mapk3 (Rno)
- Mmp2 (matrix metallopeptidase 2): marker via orthology, IEA based on Mmp2 (Rno)

Disease: gastric ulcer
Ulceration of the GASTRIC MUCOSA due to contact with GASTRIC JUICE. It is often associated with HELICOBACTER PYLORI infection or consumption of nonsteroidal anti-inflammatory drugs (NSAIDS).
Identifier: DOID:10808
Synonyms: acute gastric ulcer with haemorrhage and perforation; acute gastric ulcer with hemorrhage and obstruction; acute gastric ulcer with hemorrhage and perforation; acute gastric ulcer with hemorrhage and perforation, with obstruction; acute gastric ulcer with hemorrhage and perforation, without mention of obstruction; acute gastric ulcer with hemorrhage AND with perforation but without obstruction
Parent terms: is a peptic ulcer disease
